Organism: Sus scrofa
Source: Gene Ontology annotations
Aspect: biological process
Evidence codes: IEA electronic annotation

Genes annotated directly (1):
- ISL1 (ISL LIM homeobox 1): involved in, IEA

Further genes annotated to more specific terms (1):
CD34

GO term: positive regulation of macrophage colony-stimulating factor production
Any process that activates or increases the frequency, rate or extent of macrophage colony-stimulating factor production.
Identifier: GO:1901258
Synonyms: activation of M-CSF production; positive regulation of M-CSF production; up regulation of M-CSF production; up regulation of macrophage colony-stimulating factor production; up-regulation of M-CSF production; up-regulation of macrophage colony-stimulating factor production
Parent terms: is a positive regulation of cytokine production; is a regulation of macrophage colony-stimulating factor production
Regulates: positively regulates macrophage colony-stimulating factor production
Child terms with annotated genes: positive regulation of granulocyte colony-stimulating factor production (2)
